Compound: PNQX
Species: Homo sapiens
Database: Probes & Drugs

Targets (16):
- GRIN2A (glutamate ionotropic receptor NMDA type subunit 2A): biochemical pActivity 6.43
- GRIK5 (glutamate ionotropic receptor kainate type subunit 5): biochemical pActivity 6.43
- GRIN3B (glutamate ionotropic receptor NMDA type subunit 3B): biochemical pActivity 6.43
- GRIK1 (glutamate ionotropic receptor kainate type subunit 1): biochemical pActivity 6.43
- GRIK2 (glutamate ionotropic receptor kainate type subunit 2): biochemical pActivity 6.43
- GRIA2 (glutamate ionotropic receptor AMPA type subunit 2): biochemical pActivity 7.15
- GRIN2D (glutamate ionotropic receptor NMDA type subunit 2D): biochemical pActivity 6.43
- GRIA3 (glutamate ionotropic receptor AMPA type subunit 3): biochemical pActivity 7.15
- GRIA1 (glutamate ionotropic receptor AMPA type subunit 1): biochemical pActivity 7.15
- GRIK4 (glutamate ionotropic receptor kainate type subunit 4): biochemical pActivity 6.43
- GRIN2C (glutamate ionotropic receptor NMDA type subunit 2C): biochemical pActivity 6.43
- GRIK3 (glutamate ionotropic receptor kainate type subunit 3): biochemical pActivity 6.43
- GRIN2B (glutamate ionotropic receptor NMDA type subunit 2B): biochemical pActivity 6.43
- GRIA4 (glutamate ionotropic receptor AMPA type subunit 4): biochemical pActivity 7.15
- GRIN1 (glutamate ionotropic receptor NMDA type subunit 1): biochemical pActivity 6.43
- GRIN3A (glutamate ionotropic receptor NMDA type subunit 3A): biochemical pActivity 6.43
